Organism: Homo sapiens
Source: Harmonizome dataset CTD Gene-Chemical Interactions
Set type: chemical
Association: gene-chemical associations by manual literature curation
Measurement: association by literature curation

Genes (16):
EGFR HCAR2 CALCA IL6 NPPA SFTPC SFTPB MYOCD GNAQ P2RY2 MAPK1 P2RY4 MYL2 PANX1 AHR MAPK3

Gene set: Uridine Triphosphate
Link: http://ctdbase.org/detail.go?type=chem&acc=D014544
